Inh L1 LAMP5 PVRL2, allen brain
Homo sapiens, Human Reference Atlas ASCT+B tables

Located in: Primary motor cortex
Organ: allen brain
References: Bakken, Trygve E et al. 2021. “Comparative Cellular Analysis of Motor Cortex in Human, Marmoset and Mouse.” Nature 598 (7879): 111–19. https://doi.org/10.1038/s41586-021-03465-8.; https://doi.org/10.1038/s41586-021-03465-8

Gene markers (4):
CBLN4, HS3ST5, RELN, TRPC3
